# Cutaneous polyarteritis nodosa

Organism: Homo sapiens
Source: Enrichr library Rare Diseases AutoRIF ARCHS4 Predictions
Set type: genes associated with a disease
Resource: https://amp.pharm.mssm.edu/geneshot/

Genes (200):
VASP, THEMIS2, LRCH4, NOD2, GAK, DOCK8, ABTB1, AP5B1, ITGAM, SIGLEC5, ADCY7, PARP10, NADK, MYO9B, DPEP2, IRF1, EVI2B, LITAF, CFP, LGALS9, HLA-C, ELF4, TYMP, CYP4F3, SIRPA,
STXBP2, GRK6, GAA, ARRB2, TLR2, ARHGAP30, WDR81, HRH2, CD300LB, LRP10, NCF2, FPR2, ITGAX, C5AR1, PLEKHO2, TYK2, RASSF5, IL6R, NLRC5, RHOG, SMAP2, LRRC25, PTAFR, LILRA6, EHBP1L1,
HLA-E, FGL2, APOBR, SIGLEC14, SECTM1, TNFRSF14, RASGRP4, CSF2RB, WAS, FBRS, PSTPIP1, CD302, CCDC88B, LSP1, OGFR, MNDA, R3HDM4, NCF1, C1RL, CYTH1, EFHD2, PARVG, GLT1D1, ALOX5, MCL1,
TBC1D2B, VSIR, P2RY13, UNC93B1, NCF4, FMNL1, FPR1, TLR8, TAP1, SIRPB2, STK40, SELPLG, PIK3CD, ACSL1, LAPTM5, SIGLEC9, GRK2, MPEG1, CEACAM3, TCIRG1, LRG1, PRKCD, SIRPB1, PPM1M, SIPA1,
TLR4, ARHGEF1, CORO1A, ARHGAP25, ABCA7, IL17RA, TMEM127, LILRA1, APBB1IP, ZDHHC18, CXCR1, RIN3, IL10RA, STAT6, ADAM8, BCL3, RGS14, XPO6, GPSM3, AOAH, PPP1R18, JAML, ARHGAP45, CPPED1, FRAT1,
OSCAR, HCLS1, LYN, MGAT1, RXRA, TNFRSF1B, HK3, DENND3, FCGRT, STX11, NFAM1, AKNA, TRIM25, FGD3, BCL6, ARHGAP4, LCP1, KLF13, ITM2B, ADGRE5, NBEAL2, FCGR3A, PTPN6, FCN1, HLA-B,
CHST15, WIPF1, FGR, WDTC1, TGFB1, AQP9, HCK, LILRB2, DOCK2, GMIP, ICAM3, RNF166, PLCB2, GNAI2, ARAP1, ATG16L2, PIK3R5, SPI1, SUN2, MYO1F, CDC42SE1, UNC13D, HLA-A, PLBD1, SH3BP1,
ADGRE2, TRAPPC14, RPS6KA1, CTDSP1, RNF149, SLC12A9, MAP3K3, CTSS, RARA, MYD88, LILRB3, ARHGAP27, CSK, DOK3, LILRA2, MAN2B1, NCF1B, TEP1, CCR1, TNFRSF10C, VNN2, SBNO2, PILRA, ARHGAP9, CYTH4
